Organism: Homo sapiens
Source: Rat Genome Database disease ontology annotations
Evidence codes: EXP inferred from experiment

Genes annotated directly (2):
- CA9 (carbonic anhydrase 9): EXP from CTD PMID:19808899
- HIF1A (hypoxia inducible factor 1 subunit alpha): EXP from CTD PMID:19808899

Disease: Anaplasia
Loss of structural differentiation and useful function of neoplastic cells.
Identifier: DOID:9002141
Synonyms: Anaplasias
Parent terms: is a Neoplastic Processes
